Organism: Saccharomyces cerevisiae S288C
Source: Saccharomyces Genome Database phenotype annotations

Genes whose perturbation gives this phenotype (127):
- SAT4 (serine/threonine protein kinase SAT4): reduction of function, systematic mutation set PMID:34663920
- FPS1 (Fps1p): null, large-scale survey PMID:18514590; null, classical genetics PMID:20444096
- VPS4 (AAA family ATPase VPS4): null, large-scale survey PMID:18514590
- ANP1 (Anp1p): null, large-scale survey PMID:18514590
- ATP1 (F1F0 ATP synthase subunit alpha): null, large-scale survey PMID:18514590
- WSC3 (Wsc3p): null, classical genetics PMID:32859590
- GSH1 (glutamate--cysteine ligase): null, large-scale survey PMID:18514590
- IES6 (Ies6p): null, large-scale survey PMID:18514590
- SNF8 (ESCRT-II subunit protein SNF8): null, large-scale survey PMID:18514590
- GCN5 (histone acetyltransferase GCN5): null, large-scale survey PMID:18514590
- NPL3 (mRNA-binding protein NPL3): null, large-scale survey PMID:18514590
- SMF3 (putative divalent metal ion transporter SMF3): null, large-scale survey PMID:18514590
- URE2 (glutathione peroxidase): null, large-scale survey PMID:18514590
- HRD1 (E3 ubiquitin-protein ligase HRD1): null, classical genetics PMID:11641273
- RPN4 (stress-regulated transcription factor RPN4): null, large-scale survey PMID:18514590
- SLG1 (Slg1p): null, classical genetics PMID:32859590
- ECM22 (Ecm22p): reduction of function, systematic mutation set PMID:34663920
- RPA43 (DNA-directed RNA polymerase I subunit RPA43): reduction of function, systematic mutation set PMID:34663920
- SWI4 (SBF complex DNA-binding subunit SWI4): reduction of function, systematic mutation set PMID:34663920
- HOM6 (homoserine dehydrogenase): null, large-scale survey PMID:18514590
- PEP7 (phosphatidylinositol-3-phosphate binding protein): null, large-scale survey PMID:18514590
- CCS1 (copper chaperone CCS1): null, large-scale survey PMID:18514590
- VPS16 (tethering complex subunit VPS16): null, large-scale survey PMID:18514590
- PEP5 (tethering complex subunit PEP5): null, large-scale survey PMID:18514590
- CYS4 (cystathionine beta-synthase CYS4): null, large-scale survey PMID:18514590
- MSN4 (stress-responsive transcriptional activator MSN4): reduction of function, systematic mutation set PMID:34663920
- VPS74 (Vps74p): reduction of function, systematic mutation set PMID:34663920
- BUR2 (Bur2p): null, large-scale survey PMID:18514590
- LSM7 (Sm-like protein LSM7): null, large-scale survey PMID:18514590
- WSC2 (Wsc2p): null, classical genetics PMID:32859590
- TUP1 (chromatin-silencing transcriptional regulator TUP1): null, large-scale survey PMID:18514590
- DOA4 (ubiquitin-specific protease DOA4): null, large-scale survey PMID:18514590
- MSB3 (Rab GTPase-activating protein MSB3): null, homozygous diploid PMID:20872164
- FYV8 (Fyv8p): null, classical genetics PMID:20444096
- NUP2 (nucleoporin NUP2): reduction of function, systematic mutation set PMID:34663920
- RAD55 (putative DNA-dependent ATPase RAD55): reduction of function, systematic mutation set PMID:34663920
- ARD1 (peptide alpha-N-acetyltransferase complex A subunit ARD1): null, large-scale survey PMID:18514590
- PMR1 (Ca(2+)/Mn(2+)-transporting P-type ATPase PMR1): null, classical genetics PMID:20444096
- FZO1 (mitofusin): null, large-scale survey PMID:18514590
- PHO23 (Pho23p): reduction of function, systematic mutation set PMID:34663920
- HAC1 (transcription factor HAC1): null, classical genetics PMID:20444096
- SRB8 (Srb8p): null, large-scale survey PMID:18514590
- SWE1 (tyrosine protein kinase SWE1): null, classical genetics PMID:20444096
- CHL1 (DNA helicase): reduction of function, systematic mutation set PMID:34663920
- RAD27 (multifunctional nuclease RAD27): null, classical genetics PMID:18514590; reduction of function, classical genetics PMID:18514590; null, large-scale survey PMID:18514590
- ELO2 (fatty acid elongase ELO2): reduction of function, systematic mutation set PMID:34663920
- SPT20 (Spt20p): null, large-scale survey PMID:18514590
- RPD3 (histone deacetylase RPD3): reduction of function, systematic mutation set PMID:34663920
- RRT14 (Rrt14p): reduction of function, systematic mutation set PMID:34663920
- MID2 (Mid2p): null, classical genetics PMID:20444096; null, classical genetics PMID:32859590
- OPI8 (Dubious open reading frame; unlikely to encode a functional protein, based on available experimental and comparative sequence data; partially overlaps verified gene DID2/YKR035W-A): null, classical genetics PMID:20444096
- YAP1 (DNA-binding transcription factor YAP1): null, large-scale survey PMID:18514590
- SNF7 (ESCRT-III subunit protein SNF7): null, large-scale survey PMID:18514590
- CTR1 (high-affinity Cu transporter CTR1): null, large-scale survey PMID:18514590
- SOD2 (superoxide dismutase SOD2): null, large-scale survey PMID:18514590
- DID4 (ESCRT-III subunit protein DID4): null, large-scale survey PMID:18514590
- MCT1: null, large-scale survey PMID:18514590
- YCF1 (ATP-binding cassette glutathione S-conjugate transporter YCF1): null, large-scale survey PMID:18514590
- SSK1 (mitogen-activated protein kinase kinase kinase SSK1): null, classical genetics PMID:20444096
- GLR1 (glutathione-disulfide reductase GLR1): null, large-scale survey PMID:18514590
- VPS3 (CORVET complex subunit VPS3): null, large-scale survey PMID:18514590
- GSH2 (glutathione synthase): null, large-scale survey PMID:18514590
- LHP1 (tRNA maturation protein LHP1): reduction of function, systematic mutation set PMID:34663920
- RPS21B (40S ribosomal protein eS21 RPS21B): null, large-scale survey PMID:18514590
- FRE8 (putative ferric-chelate reductase): null, large-scale survey PMID:18514590
- MCK1 (serine/threonine/tyrosine protein kinase MCK1): reduction of function, systematic mutation set PMID:34663920
- VPS33 (tethering complex ATP-binding subunit VPS33): null, large-scale survey PMID:18514590
- ADA2 (chromatin-binding transcription regulator ADA2): null, large-scale survey PMID:18514590
- RPT2 (proteasome regulatory particle base subunit RPT2): reduction of function, classical genetics PMID:18174173
- RIB4 (lumazine synthase RIB4): null, large-scale survey PMID:18514590
- YCR050C (uncharacterized protein): null, large-scale survey PMID:18514590
- HOG1 (mitogen-activated protein kinase HOG1): null, classical genetics PMID:20444096; reduction of function, systematic mutation set PMID:34663920
- SPT7 (SAGA histone acetyltransferase complex subunit SPT7): null, large-scale survey PMID:18514590
- NVJ2 (Nvj2p): reduction of function, systematic mutation set PMID:34663920
- BRO1 (Bro1p): null, large-scale survey PMID:18514590
- ERG6 (sterol 24-C-methyltransferase): null, large-scale survey PMID:18514590
- UBC7 (E2 ubiquitin-conjugating protein UBC7): null, classical genetics PMID:11641273
- NSG1 (Nsg1p): reduction of function, systematic mutation set PMID:34663920
- MET7 (tetrahydrofolate synthase): null, large-scale survey PMID:18514590
- CHD1 (chromatin-remodeling ATPase CHD1): reduction of function, systematic mutation set PMID:34663920
- VPS54 (Vps54p): null, large-scale survey PMID:18514590
- ARP5 (actin-related protein ARP5): null, large-scale survey PMID:18514590
- VMA6 (H(+)-transporting V0 sector ATPase subunit d): null, large-scale survey PMID:18514590
- GLY1 (threonine aldolase GLY1): null, large-scale survey PMID:18514590
- PHO85 (cyclin-dependent serine/threonine-protein kinase PHO85): null, large-scale survey PMID:18514590
- MKK1 (mitogen-activated protein kinase kinase MKK1): null, classical genetics PMID:32859590; reduction of function, systematic mutation set PMID:34663920
- MKK2 (putative mitogen-activated protein kinase kinase MKK2): null, classical genetics PMID:32859590
- LGE1 (Lge1p): null, large-scale survey PMID:18514590
- MRC1 (chromatin-modulating protein MRC1): reduction of function, systematic mutation set PMID:34663920
- OPT1 (oligopeptide transporter OPT1): null, large-scale survey PMID:18514590
- LDB19 (Ldb19p): null, large-scale survey PMID:10407277
- VPS65 (Dubious open reading frame; unlikely to encode a functional protein, based on available experimental and comparative sequence data; not conserved in closely related Saccharomyces species; 75% of ORF overlaps the verified gene SFH1; deletion causes a vacuolar protein sorting defect and blocks anaerobic growth): null, large-scale survey PMID:18514590
- SNF1 (AMP-activated serine/threonine-protein kinase catalytic subunit SNF1): reduction of function, systematic mutation set PMID:34663920
- BIM1 (microtubule-binding protein BIM1): reduction of function, systematic mutation set PMID:34663920
- VAC14 (Vac14p): null, large-scale survey PMID:18514590
- DAL81 (Dal81p): null, large-scale survey PMID:18514590
- NEW1 (New1p): reduction of function, systematic mutation set PMID:34663920
- IRE1 (bifunctional endoribonuclease/protein kinase IRE1): null, classical genetics PMID:20444096
- REF2 (RNA-processing protein REF2): null, large-scale survey PMID:18514590
- MPD2 (protein disulfide isomerase MPD2): null, large-scale survey PMID:10407277
- CTF4 (chromatin-binding protein CTF4): null, large-scale survey PMID:18514590
- RPT4 (proteasome regulatory particle base subunit RPT4): reduction of function, classical genetics PMID:18174173
- SHP1 (protein phosphatase regulator SHP1): null, large-scale survey PMID:18514590
- VPS9 (guanine nucleotide exchange factor VPS9): null, large-scale survey PMID:18514590
- SLT2 (mitogen-activated serine/threonine-protein kinase SLT2): null, large-scale survey PMID:18514590; null, classical genetics PMID:20444096; null, classical genetics PMID:32859590; 1 more
- VPS24 (ESCRT-III subunit protein VPS24): null, large-scale survey PMID:18514590
- SOD1 (superoxide dismutase SOD1): null, large-scale survey PMID:18514590
- ISA1 (Fe-binding Fe/S cluster assembly protein ISA1): null, large-scale survey PMID:18514590
- CNB1 (calcineurin regulatory subunit B): null, classical genetics PMID:20444096
- DNA2 (bifunctional ATP-dependent DNA helicase/ssDNA endodeoxyribonuclease DNA2): reduction of function, classical genetics PMID:18514590
- SLA1 (cytoskeletal protein-binding protein SLA1): reduction of function, systematic mutation set PMID:34663920
- PAT1 (deadenylation-dependent mRNA-decapping factor PAT1): null, large-scale survey PMID:18514590
- YPK1 (serine/threonine protein kinase YPK1): reduction of function, systematic mutation set PMID:34663920
- NGG1 (histone acetyltransferase NGG1): null, large-scale survey PMID:18514590
- BCK1 (mitogen-activated protein kinase kinase kinase BCK1): null, large-scale survey PMID:18514590; null, classical genetics PMID:20444096; null, classical genetics PMID:32859590
- MTL1 (Mtl1p): null, classical genetics PMID:32859590
- DID2 (Did2p): null, classical genetics PMID:20444096
- RGD1 (GTPase-activating protein RGD1): null, large-scale survey PMID:10407277
- RLM1 (Rlm1p): null, classical genetics PMID:32859590
- PIL1 (lipid-binding protein PIL1): reduction of function, systematic mutation set PMID:34663920
- BUL1 (ubiquitin-ubiquitin ligase BUL1): null, large-scale survey PMID:18514590
- PEP3 (tethering complex subunit PEP3): null, large-scale survey PMID:18514590
- PAP2 (non-canonical poly(A) polymerase PAP2): null, large-scale survey PMID:18514590
- ATG15 (triglyceride lipase ATG15): null, large-scale survey PMID:18514590
- CCR4 (CCR4-NOT core exoribonuclease subunit CCR4): null, large-scale survey PMID:18514590
- IRC8 (Irc8p): null, large-scale survey PMID:10407277
- HSP150 (heat shock protein HSP150): null, classical genetics PMID:32859590

Phenotype: resistance to chemicals: decreased (cadmium dichloride)
Parent terms: is a resistance to chemicals: decreased
